Organism: Drosophila melanogaster
Source: FlyBase gene groups

Neprilysin-like metalloendopeptidases (NEPL) (21):
frma, goe, Nepl10, Nepl11, Nepl12, Nepl13, Nepl14, Nepl15, Nepl16, Nepl17, Nepl18, Nepl19, Nepl20, Nepl21, Nepl3, Nepl4, Nepl5, Nepl6, Nepl7, Nepl8, Nepl9

Neprilysins (NEP) (7):
Nep3, Nep1, Nep7, Nep5, Nep4, Nep6, Nep2

Gene group: M13 metalloendopeptidases (M13)
Identifier: FBgg0000963
Child terms with annotated genes: Neprilysin-like metalloendopeptidases (NEPL) (21); Neprilysins (NEP) (7)
